Organism: Homo sapiens
Source: DisGeNET, all sources
Class: Sign or Symptom

Score 0.3 or more (9):
ACHE, ADORA2A, ADRB2, ATP7A, CHRM4, CYP2D6, HTR1A, SCN8A, TRH

Disease: Massive Tremor
UMLS: C0234375
